Cell type: germinal center B cell CD21, palatine tonsil
Species: Homo sapiens
Database: Human Reference Atlas ASCT+B tables
Located in: germinal center; tonsil germinal center
Organ: palatine tonsil

Protein markers (12):
CD19, CD40LG, HLA B, HLA C, CD27, CD14, HLA A, Podoplanin, CR2, PDCD1, HLA DR, MS4A1
